Gene set: ventral mesoderm
Species: Danio rerio
Database: FishEnrichr library Phenotype GeneRIF
Set type: genes linked to the term through PubMed papers that mention both

Genes (19):
nog2, tbx16, dcaf7, apoc1, zmiz2, smad3a, bmp2b, 192346, en1a, clocka, cyp26a1, brd2a, ndr1, nr2f1b, nomo, and1, bmp4, grem1a, gdf3
